# WAY-358593

Organism: Homo sapiens
Source: Probes & Drugs

Targets (13):
- CYP3A4 (cytochrome P450 family 3 subfamily A member 4): biochemical pActivity 4.9
- HPGD (15-hydroxyprostaglandin dehydrogenase): biochemical pActivity 4.6
- CYP2C19 (cytochrome P450 family 2 subfamily C member 19): biochemical pActivity 6.9
- GAA (alpha glucosidase): biochemical pActivity 4.5
- KDM4E (lysine demethylase 4E): biochemical pActivity 4.85
- ALDH1A1 (aldehyde dehydrogenase 1 family member A1): biochemical pActivity 4.65
- CYP2C9 (cytochrome P450 family 2 subfamily C member 9): biochemical pActivity 6.15
- ALOX12 (arachidonate 12-lipoxygenase, 12S type): biochemical pActivity 4.75
- MAPT (microtubule associated protein tau): biochemical pActivity 4.65
- CYP1A2 (cytochrome P450 family 1 subfamily A member 2): biochemical pActivity 5.65
- CYP2D6 (cytochrome P450 family 2 subfamily D member 6 (gene/pseudogene)): biochemical pActivity 5.85
- KMT2A (lysine methyltransferase 2A): biochemical pActivity 4.55
- MEN1 (menin 1): biochemical pActivity 4.55
